Organism: Macaca mulatta
Source: Gene Ontology annotations
Aspect: molecular function
Evidence codes: IEA electronic annotation

Genes annotated directly (1):
- RNGTT (RNA guanylyltransferase and 5'-phosphatase): enables, IEA

GO term: mRNA 5'-triphosphate monophosphatase activity
A 5'-end triphospho-[mRNA] + H2O = a 5'-end diphospho-[mRNA] + H+ + phosphate.
Identifier: GO:0140818
Synonyms: mRNA 5'-phosphatase activity
Parent terms: is a polynucleotide 5'-phosphatase activity; is a pyrophosphatase activity; is a catalytic activity, acting on RNA
